Organism: Homo sapiens
Source: GTRD 20.06
Method: at least one ChIP-seq meta-cluster of the factor in the promoter, -1000 to +100 bp from the transcription start site

Bound genes (89):
- AC008443.4
- AC087260.1
- ADAT3 (adenosine deaminase tRNA specific 3)
- AHCY (adenosylhomocysteinase)
- ALOXE3 (arachidonate epidermal lipoxygenase 3)
- AMN1 (antagonist of mitotic exit network 1 homolog)
- ATP6V1B2 (ATPase H+ transporting V1 subunit B2)
- ATP6V1E1 (ATPase H+ transporting V1 subunit E1)
- BTBD10 (BTB domain containing 10)
- C16orf54 (chromosome 16 open reading frame 54)
- C2orf42 (chromosome 2 open reading frame 42)
- CACNA1D (calcium voltage-gated channel subunit alpha1 D)
- CD40 (CD40 molecule)
- CFAP418 (cilia and flagella associated protein 418)
- CLEC10A (C-type lectin domain containing 10A)
- CNN2 (calponin 2)
- CRTAP (cartilage associated protein)
- DPP9 (dipeptidyl peptidase 9)
- ENSG00000115934
- ENSG00000215440
- ENSG00000224157
- ENSG00000224220
- ENSG00000228044
- ENSG00000230021
- ENSG00000230530
- ENSG00000249209
- ENSG00000249840
- ENSG00000249881
- ENSG00000256852
- ENSG00000259205
- ENSG00000260565
- ENSG00000276058
- EPS8L1 (EPS8 signaling adaptor L1)
- FCHO1 (FCH and mu domain containing endocytic adaptor 1)
- FKBP1A (FKBP prolyl isomerase 1A)
- GADD45B (growth arrest and DNA damage inducible beta)
- GNG2 (G protein subunit gamma 2)
- GSTA4 (glutathione S-transferase alpha 4)
- HCK (HCK proto-oncogene, Src family tyrosine kinase)
- HFE (homeostatic iron regulator)
- HLA-L (major histocompatibility complex, class I, L (pseudogene))
- HMGA1 (high mobility group AT-hook 1)
- HSD17B14 (hydroxysteroid 17-beta dehydrogenase 14)
- HSPA6 (heat shock protein family A (Hsp70) member 6)
- ILF2 (interleukin enhancer binding factor 2)
- ITPR2 (inositol 1,4,5-trisphosphate receptor type 2)
- KNL1 (kinetochore scaffold 1)
- LINC02739 (long independently transcribed non-coding RNA 2739)
- LINC02902 (long independently transcribed non-coding RNA 2902)
- LTA4H (leukotriene A4 hydrolase)
- MIA3 (MIA SH3 domain ER export factor 3)
- MIR5194 (microRNA 5194)
- MT-ND3 (mitochondrially encoded NADH dehydrogenase 3)
- MT-ND4 (mitochondrially encoded NADH dehydrogenase 4)
- MT-ND4L (mitochondrially encoded NADH 4L dehydrogenase)
- MT-TG (mitochondrially encoded tRNA glycine)
- MT-TR (mitochondrially encoded tRNA arginine)
- MTCO3P12 (MT-CO3 pseudogene 12)
- MYO18B (myosin XVIIIB)
- NCOA7 (nuclear receptor coactivator 7)
- NR6A1 (nuclear receptor subfamily 6 group A member 1)
- OR10AA1P (olfactory receptor family 10 subfamily AA member 1 pseudogene)
- P2RY6 (pyrimidinergic receptor P2Y6)
- PCOTH (prostate and testis expressed opposite C1QTNF9B and MIPEP)
- PGK1 (phosphoglycerate kinase 1)
- PIGN (phosphatidylinositol glycan anchor biosynthesis class N)
- POLG (DNA polymerase gamma, catalytic subunit)
- POLG-DT (POLG divergent transcript)
- POLR3E (RNA polymerase III subunit E)
- PRMT1 (protein arginine methyltransferase 1)
- PRMT5 (protein arginine methyltransferase 5)
- PRMT5-DT (PRMT5 divergent transcript)
- PTGES3 (prostaglandin E synthase 3)
- PTK2B (protein tyrosine kinase 2 beta)
- RAB11A (RAB11A, member RAS oncogene family)
- RAC1 (Rac family small GTPase 1)
- RELCH (RAB11 binding and LisH domain, coiled-coil and HEAT repeat containing)
- SACM1L (SAC1 like phosphatidylinositide phosphatase)
- SCAMP4 (secretory carrier membrane protein 4)
- SIGLEC11 (sialic acid binding Ig like lectin 11)
- SLC29A3 (solute carrier family 29 member 3)
- SOX5 (SRY-box transcription factor 5)
- STX11 (syntaxin 11)
- TAPT1 (transmembrane anterior posterior transformation 1)
- TIA1 (TIA1 cytotoxic granule associated RNA binding protein)
- TPRA1 (transmembrane protein adipocyte associated 1)
- TRIM28 (tripartite motif containing 28)
- TRMT1 (tRNA methyltransferase 1)
- UBE4A (ubiquitination factor E4A)

Factor: CDH4 (cadherin 4)
